# Gastritis

Organism: Homo sapiens
Source: Human Phenotype Ontology gene annotations

The presence of inflammation of the gastric mucous membrane.

Genes with this phenotype in their diseases (10):
- CARD8 (caspase recruitment domain family member 8): inflammatory bowel disease 30 (OMIM:619079)
- CASP10 (caspase 10): Autoimmune lymphoproliferative syndrome (ORPHA:3261, very rare)
- FAS (Fas cell surface death receptor): Autoimmune lymphoproliferative syndrome (ORPHA:3261, very rare)
- FASLG (Fas ligand): Autoimmune lymphoproliferative syndrome (ORPHA:3261, very rare)
- FOXP3 (forkhead box P3): Immune dysregulation-polyendocrinopathy-enteropathy-X-linked syndrome (ORPHA:37042, very rare)
- ITPR3 (inositol 1,4,5-trisphosphate receptor type 3): immunodeficiency 133 (OMIM:621254, 1/2)
- RIPK1 (receptor interacting serine/threonine kinase 1): immunodeficiency 57 (OMIM:618108, 3/4)
- SKIC2 (SKI2 subunit of superkiller complex): Trichohepatoenteric syndrome (ORPHA:84064, occasional)
- SKIC3 (SKI3 subunit of superkiller complex): Trichohepatoenteric syndrome (ORPHA:84064, occasional)
- SYK (spleen associated tyrosine kinase): immunodeficiency 82 with systemic inflammation (OMIM:619381, 2/6)

Further genes annotated to more specific terms (14):
IGKC, STAT3, IGHG2, DEF6, CTLA4, AIRE, CDH1, ELF4, LRBA, NFKB1, TRAF3, IFIH1, FOCAD, IPO8

Identifier: HP:0005263
Synonyms: Stomach inflammation
Parent terms: is a Abnormal gastric mucosa morphology
Child terms with annotated genes: Atrophic gastritis (8); Chronic gastritis (5); Eosinophilic infiltration in the stomach mucosa (1)
